# increased pancreatic beta cell mass

Organism: Mus musculus
Source: Mouse Genome Informatics, Mammalian Phenotype annotations of single-gene genotypes

greater total physical bulk or volume of a pancreatic beta cell compared to the normal state

Genes whose perturbation gives this phenotype (19):
- Agpat2 (1-acylglycerol-3-phosphate O-acyltransferase 2): Agpat2<tm1Garg>/Agpat2<tm1Garg> PMID:19187773
- Aldh1b1 (aldehyde dehydrogenase 1 family, member B1): Aldh1b1<tm1.1(KOMP)Vlcg>/Aldh1b1<tm1.1(KOMP)Vlcg> PMID:26518685
- Atf4 (activating transcription factor 4): Atf4<tm1Tow>/Atf4<tm1Tow> PMID:19726872
- Cadm1 (cell adhesion molecule 1): Cadm1<tm1.2Brd>/Cadm1<tm1.2Brd> PMID:24361012
- Gcgr (glucagon receptor): Gcgr<tm1Mjch>/Gcgr<tm1Mjch> PMID:23160527
- Hprt1 (hypoxanthine phosphoribosyltransferase 1): Hprt1<tm1(Ins2-HBEGF)Herr>/Y PMID:20364121
- Ins1 (insulin I): Ins1<tm1Jja>/Ins1<tm1Jja> PMID:11272179
- Ins2 (insulin II): Ins2<tm1Jja>/Ins2<tm1Jja> PMID:11272179
- Insr (insulin receptor): Insr<tm1Dac>/Insr<+> PMID:18288891; Insr<tm1Dac>/Insr<+> PMID:26868295
- Lep (leptin): Lep<ob>/Lep<ob> PMID:6393185
- Lepr (leptin receptor): Lepr<db>/Lepr<db> PMID:19955657
- Lipe (lipase E, hormone sensitive type): Lipe<tm1Land>/Lipe<tm1Land> PMID:12835327
- Mir184 (microRNA 184): Mir184<tm1Ics>/Mir184<tm1Ics> PMID:24361012
- Pax2 (paired box 2): Pax2<1Neu>/Pax2<1Neu> PMID:15012626; Pax2<1Neu>/Pax2<+> PMID:15012626
- Ppp2r2a (protein phosphatase 2, regulatory subunit B, alpha): Ppp2r2a<igt10>/Ppp2r2a<+> PMID:26868295
- Ripply3 (ripply transcriptional repressor 3): Ripply3<tm1Sjt>/Ripply3<tm1Sjt> PMID:25053427
- Scg5 (secretogranin V): Scg5<tm1Led>/Scg5<tm1Led> PMID:10089884
- Slc8a1 (solute carrier family 8 (sodium/calcium exchanger), member 1): Slc8a1<tm1Herc>/Slc8a1<+> PMID:21659499
- Spop (speckle-type BTB/POZ protein): Spop<Gt(BGB118)Byg>/Spop<Gt(BGB118)Byg> PMID:20811152

Identifier: MP:0009113
Parent terms: is a abnormal pancreatic beta cell mass
